Factor: MYB (MYB proto-oncogene, transcription factor)
Organism: Homo sapiens
Source: GTRD 20.06 (part 4 of 7)
Method: at least one ChIP-seq meta-cluster of the factor in the promoter, -1000 to +100 bp from the transcription start site

Bound genes, continued:
AC010205.1, SIRT4, VCF2, AC022007.1, SNORD54, TRIM24, TBC1D9-AS1, TMUB1, EGF, PIP4P2, RNFT1-DT, PGGT1B, RNF216P1, AC114489.1, RN7SKP210, MCTS1, CENPV, CELSR1, HR, BORCS8, RCAN2, AL392172.1, NUDT14, VGF, TLX1NB,
ZNF652-AS1, PRSS21, LINC02044, CRYZL1, ZNF230, ENSG00000267518, CNIH1, MCTP2, ENSG00000233236, ZNF503, MYH11, ENSG00000257433, ENSG00000260861, SOWAHC, AC072039.2, ERN1, ENSG00000266969, MIR3126, RUBCNL, NSMF, DNAAF4, GATA6, AL137802.2, ENSG00000255339, ABL2,
ENSG00000267059, HYCC1, NOL11, KLHL25, UNC50, C2orf42, ADAT2, IL21R-AS1, KLHL2, WDR64, PARP12, LPP, AC073508.3, ENSG00000280734, UNC13A, EME1, INMT, NAA16, MAD1L1, ENSG00000279459, MAOA, PLEKHA1, RN7SL275P, RTL10, PRR12,
ARID4B, ENSG00000270876, C1orf35, AP002433.1, AC010273.2, TMED7-TICAM2, RPL17, DYNLL2-DT, LPP-AS2, MBTPS2, MAPK9, RNA5SP39, CDC42EP3, POP7, PAOX, ENSG00000254755, CDKL1, DHX36, ENSG00000272523, DHX57, ATP13A4, SNORD12C, PDXDC2P-NPIPB14P, RN7SL820P, ENSG00000280440,
ABCA4, NIT1, PASK, DPCD, NLRX1, COPS9, ENSG00000279613, SYN1, VTRNA1-1, CLEC12A, THBS1, METTL14, TRIOBP, CLDN22, H4C13, ZNF888, SH2D5, LOC105376060, APBA3, AL590714.1, TRAPPC1, TEDC1, ACAP2, CAPNS1, ATP6V1D,
SLC25A15, AC131235.3, XAF1, CBX3, PKD1L3, CDH4-AS2, CHGB, AC008840.1, RBM19, TRABD, OOEP-AS1, AC129492.2, LOC124907913, PLAGL1, PPARA, SLC44A3, ZFP41, PANX1, AP001267.2, FARSA, FKBP15, SUSD4, ENPP3, KIN, JMY,
ZSCAN22, AF127936.1, AC006449.6, CZIB, AL355482.1, ENSG00000277655, ENSG00000254732, AC009522.1, TRIM52, RNF220, ENSG00000243864, SCRT2, ZNF90, AC126773.6, ARPC4, GTPBP1, DNAJA2, MIR550B1, THUMPD1, ZNF550, AVPR1B, ZNF202, THBS4-AS1, RNF149, TRAV8-6,
GALT, CHMP1B, RNU6-169P, PAK1IP1, ENSG00000278963, CTNNBIP1, CEACAM1, EDRF1-DT, ABT1, AL683813.1, LYPLA2, NELFB, PPP5D1P, CFAP58-DT, FIGNL2, ENSG00000260778, BTN3A2, HOTAIRM1, LEFTY1, TMEM266, MRPS5, BATF2, HADHA, PBX3, NCAPH2,
LRRCC1, MT-TQ, OSBPL9, AIM2, ELL3, LINC00648, CLDND2, AC091493.1, ATXN7, NHSL3, ENSG00000278822, TMEM223, IRAK4, ZBED5-AS1, RESF1, IKZF3, AC005972.3, RGS3, LINC00652, ENSG00000241146, APTX, THAP5, SLC38A7, TTLL5, MARVELD1,
PRAP1, JADE2, WHRN, ABCC8, CHURC1, MORN5, MAP1B, CCNL2, CLSTN1, ENSG00000203709, PPP1R3D, MFAP1, VPS35L, AMDHD1, ENSG00000227201, DNAH12, UTP18, DAPK2, ULK2, ENSG00000280494, ZMAT1, ZNF620, AD000671.3, MGST1, ENSG00000262560,
NXF1, WAPL-DT, ZFP69B, AC067817.2, ASS1, FAF1, SEC14L2, ENSG00000226965, PANK4, ENSG00000255236, LINC01707, TAL1, FAM86DP, EFTUD2, LOC101928893, ENSG00000204060, WDR4, KLHL11, DDX20, RPL21, EZH1, NDUFV3, CEACAM7, TNFSF9, ITGA2B,
C16orf95-DT, MIR3665, WDR83OS, ADH1C, TOX2, CREB3L3, ADAMTS15, PLD6, AK5, AL450003.1, JPT1, MRPS31P1, ZNF382, PPM1H, NECTIN3, C19orf53, SLC22A4, PI4K2A, PDE4B, PKM, ART1, RPL7AP57, MADD, PABPC4, NXT1,
FNIP2, LOC101929130, AP001619.1, ALKBH5, PPP2R1A, ENSG00000263620, MTHFR, EXT2, SACK1D, AC091965.1, ENSG00000278454, BAIAP2, SKIL, LIG3, ENSG00000255163, EXOSC1, SIGLEC8, QSOX2, ENSG00000282527, ZC3H15, ENTREP1, PSD4, AC026202.3, LOC101929698, ENSG00000244239,
MYL6B-AS1, ENSG00000256803, NOL8, AP001107.3, CARD11, ENSG00000278977, RGSL1, AC134349.1, COMMD5P1, ATMIN, DNAJC11, AC005828.3, CBX1, ARID2, ABHD11, ENSG00000231261, AC005726.1, ENSG00000223546, ENSG00000257336, AC116035.1, TLCD5, MIR4458HG, FUS, DUSP19, ICAM3,
CSRP1-AS1, KIF22, PDE4D-AS1, ENSG00000205622, ENSG00000215878, XYLT1, AC011509.2, TLE6, BCL6, ENSG00000231976, CFD, ENSG00000236333, SCD5, RBKS, IGBP1, PMF1, DMPK, RBBP9, ZNF430, RPUSD3, JPX, SLC36A3, MAGIX, NXPE3, PRR5L,
AC105345.1, LOC101929408, PARP8, PSRC1, LARS1, ATP13A1, PCOLCE, C2orf72, OXA1L, SPATA2, HAVCR2, ANKFN1, PAAF1, LINC01228, RFC5, ABHD5, PGRMC2, CCDC175, AUNIP, CAMK2D, MIR802, SLC5A2, FUCA1, LRRC59, SHPK,
ADAT3, AL450344.2, AL450468.1, EXOSC8P1, RPS2P46, WASHC2A, PHLPP2, MAPK1IP1L, DOCK7, MIR3124, AC006299.1, MIMS2, IGLV3-25, MAFA, P2RX4, AC015911.2, HNRNPM, LEPR, ZNF503-AS1, MIR130AHG, ENSG00000105694, ZNF441, RNU6-1095P, SAP25, TDG,
BANK1, RAB30, ARHGAP32, ENSG00000226233, EPHA7, MCCC2, SMIM5, EXO5, AC110285.6, MARCHF8, RNU2-71P, SLC38A2-AS1, MOSPD1, GMPR2, LOC124905290, MTFMT, ENSG00000259375, CCNO-DT, AC007463.1, GHITM, PUM1, ENSG00000228288, ZNF331, OVGP1, KRT7,
TXLNA, KIAA1217, NRAS, AL512785.1, BUD31, CREBZF, INSC, WSB1, LEPROTL1, TCF3, AL358472.3, ODAPH, GATA1, PCDH10, PDCD7, CCL3, EBF2, ACTR1B, AC006460.1, LOC93429, ZNF428, MIR3190, CD58, LINC01348, AC022001.2,
SLC24A2, POLR1G, BBS7, LIG1, MIR6888, IPO4, RSL24D1, ITGAL, LOC105371083, ENSG00000231808, TTC36, PHLDB3, RPRD1B, RGMB, CMAS, MEPCE, IGHV2-26, SLC33A2, CHCHD4, ENSG00000266955, ENSG00000176882, CCDC59, NDFIP1, COPE, HSF2BP,
ATXN10, UBA3, PPOX, ENSG00000179082, GPATCH4, AL732314.6, ERGIC3, ENSG00000228432, ENSG00000261471, TWF1, NPR1, ZC3H11D, YJU2, NUP58, TMEM263, BNC2, AC011939.2, MIR548X2, SUMO1, AACS, ENSG00000229498, CTU2, TMEM43, RUNDC3A, ZNF286B,
TESC, ENSG00000256594, DDX39B-AS1, PRKCI, MYL12B, KLHDC1, MRPL51, CENPO, CFAP107, MTBP, AP001496.1, KLHL3, YTHDF2, PSME4, HNRNPK, C2CD5, AMER3, ARL17A, SPN, COA7, AL442067.1, ENSG00000236580, AL157888.1, ADAT1, RBBP7,
UCN2, TPI1P2, NKIRAS2, LOC124900452, CPOX, SLC12A9, SLAIN2, ENSG00000259788, CLDN15, TMX3, BLMH, AP000781.1, UTP23, ZNF175, MIR3158-2, EVI5, TMEM176B, PAIP2, ENSG00000169093, ZNF318, OSBPL11, GNAS-AS1, RPRD1A, NSDHL, RAD23B,
MGMT, PLEKHM2, SPIRE2, MYO10, MICAL2, MICU1, H2BC3, LOC105375614, PET117, HSPBAP1, RNVU1-2, ENSG00000251608, DCTN6-DT, DISP3, AQP11, TTLL9, MPV17L2, AC090360.1, TAF9B, PPARD, AK4, CLUL1, ENSG00000272645, ATP6V1E2, TRAV20,
AP4S1, ADHFE1, WHAMM, ITK, AL121761.1, NONO, PDS5A, ARF4, PLPP7, SUMO2, CLEC7A, CABLES1, LMBRD2, PPIL1, ITPR1, EMCN, AP001267.4, ENSG00000245904, CERS4, CPNE7, XDH, TTC33, AF111167.1, SCN1B, CD28,
RBAK, EFS, RTN4R, MAPK10, ZNF605, RIBC2, SGTA, ORC2, ENSG00000271380, BDH2, TMEM109, ELFN2, GCC1, FBXO22, ZC3H7A, LCLAT1, PAXIP1, ENSG00000269473, RN7SL105P, COPS7B, SREK1, TTC31, IFITM1, MVD, AC009041.1,
RNF24, BAZ1B, RSPO1, TMEM184A, AFAP1-AS1, ADGRE1, TARS1, INTS7, AC093512.1, TUBA3FP, MORN1, ENSG00000260285, CREB1, RSPH1-DT, ENSG00000260441, EIF3J-DT, SPON2, LCN12, SLC25A42, PPP3R1, ZNF528-AS1, RABL2B, UBOX5, ETFBKMT, AC110285.5,
OCIAD1, SAC3D1, GPC5, PAN2, SDHAP3, PARGP1, NEURL4, LINC01275, WASHC5, VPS9D1, WDR38, ARHGEF26-AS1, ZNF783, ZDHHC14, ELN-AS1, PMPCA, ENSG00000267740, FUNDC1, TBC1D10B, TIAL1, CIITA, MAP2K1, MATN4, R3HDM1, RPL9P24,
RPUSD1, SMOX, SPAG1, ENSG00000273047, ATP6V0D1, ACADM, ENSG00000182109, ENSG00000266718, ENSG00000270299, LINC01891, INTS3, RPL26P5, EXTL2, ENSG00000279865, SEC1P, DPP8, TSLIG3C, RNF38, USP25, ENSG00000280850, CDKN2D, LINC02064, ZCRB1, ENSG00000273677, RPL23AP82,
AL158817.1, AC105393.1, ENSG00000230155, SIX5, AC068057.1, CACNA2D2, C2orf48, PRR14, FPR1, TFEB, ENSG00000283138, FAM8A1, PYGB, ENSG00000276805, EEF1A1P24, ENSG00000269038, NPW, ENSG00000279407, ICA1, TADA2B, ENSG00000214439, TRIM11, CNTROB, ENSG00000258384, BCRP8,
GSS, ARF3, ENSG00000235128, VASP, BTNL12P, SNHG11, ENSG00000266501, ATG2A, RPL34, HOOK1, FGF20, TSPAN18, DMTF1, UBE2F-SCLY, WDR36, AC008539.1, AC104389.5, NDUFS8, EEFSEC, CADM1, MAP4K4, ATPSCKMT, MYO9A, DLG5, SENP8,
RN7SL838P, DHRS13, LCOR, RN7SL1, DNAJC30, PRSS12, TACC1, ENSG00000279719, PDCL, DGCR2, ENSG00000279964, ENSG00000271022, RHBDD3, CAMK2G, AC040904.1, MYBPC2, DENND6A-DT, ENSG00000232807, RNF125, RFFL, ZNF155, GIPC2, DUSP1, VPS52, TSN,
FAM217B, ARID3B, LOC100996660, RAVER1, RBM33, AL355075.3, SLC25A36, ENSG00000259827, NTHL1, Z99572.1, ZBTB18, SHISA8, TOMM22, RRAGC-DT, HELZ, UBAP1, ENSG00000273299, RPL4P1, HLF, RFX2-AS1, R3HDM2, ALDH3B1, LOC100129844, ZNF493, KCNMB3,
AC211433.2, PDSS2, GPR155, AL596094.1, C6orf120, MIGA2, RGL1, IGLVI-70, VWCE, ENSG00000257954, FBXW9, MIR4258, ENSG00000260342, KPNA4, CLOCK, ZNF703, H3-3A, CSRP1, ZNF594, PLEKHB2, NCKAP1L, JKAMP, COMMD4, TWNK, TRIB3,
VPS29, ZBTB37, SCML2, ANKRD26P3, CNNM4, RPSAP46, ATP6V0B, SLC35A1, LOC124904671, ZCWPW1, ZNF316, ENSG00000232559, CS, WBP2, ENSG00000163156, NT5C2, IAH1, SOX18, VIPAS39, Z99774.1, C18orf54, MUC15, RTN4IP1, ZW10, CSNK2A1,
SSR3, STEAP4, NEURL3, RAB2A, TAF1C, TWIST1, SRSF10, RPL23A, WWTR1, AC011462.3, CTBS, NDUFA9, SEL1L, MIR3186, MIA3, PDE4A, APCDD1, AL110503.1, FNIP1, NFRKB, ENSG00000272663, LGALS12, EDRF1, CATSPER2P1, CFAP161,
MIR142HG, UBXN1, ADAR, ASGR2, FBXO39, FAM78B, DENND5A, ENSG00000256826, LRRC4C, AF129075.2, CHST12, RNA5SP237, ENSG00000279093, CRKL, ENSG00000270673, ENSG00000270868, MFGE8, AL357078.1, PLRG1, CPNE8, SLC39A7, KPTN, ENSG00000259570, FKBP8, LOC124903629,
TRGV5, HJURP, PYCARD-AS1, CCL27, DEPP1, C1QC, ZNF529, DRC9, NARS2-AS1, PTRH1, KRT77, KCTD16, ENSG00000268173, CGB7, WDSUB1, ENSG00000254633, AL117335.1, ENSG00000256171, SCARNA17, ENSG00000245552, SVBP, LINC02453, COL19A1, SMARCC2, ENSG00000259354,
GIPR, MRPL15, DPY19L2, XRCC2, RPS11, TUBAP14, ZNF790, ZNF717, ZNF789, ARHGAP26, C6orf89, CALML4, ENSG00000233723, IGHVII-30-1, SERINC3, CDKN1A, ZBTB10, ADAMTSL5, CDK7, FAM89A, SAXO6, NXPH3, ZNF561-AS1, LINC02210, VWA5B2,
OSR2, FZD7, LINC03043, PCDH1, AARSD1, ENPP2, LSM11, QDPR, DDI2, CDYL2, MAGOH-DT, BLTP3B-DT, ZBTB16, C1QA, OSBPL3, MTA2, ELOVL1, BRD9, KIF27, FAM170B, PGGHG, TXN, USP33, ENSG00000125695, PLOD1,
RAD51AP1, UBE2D1, AC013394.1, KATNB1, ENSG00000262099, KNTC1, POMGNT2, ZFTA, ENSG00000259467, PTGER4, TRNT1, PQBP1, OSBPL7, GOLGA7B, ENSG00000259059, SLC7A5P1, OOEP, KDM6A, ACP6, AC254633.1, RN7SL692P, RPL39L, RNVU1-17, COQ6, RN7SL346P,
SNX10-AS1, ENSG00000257135, RARA-AS1, PLEKHB1, LOC100421465, EPHX1, GUCY1B2, ZNF446, P2RX7, ENSG00000257643, LINC02166, SMAGP, RRAS2, U8, FCRL2, PHKA1, PLEKHG2, EVI2A, PTPN12, ACAD11, CWC22, IGLV4-69, LINC03033, ENSG00000272692, DAPK3,
GPA33, ADAMTSL2, CANX, ENSG00000223508, RNVU1-4, GBX2, GDE1, CDCA8, ENSG00000234233, NEMP1, PHF5A, ESR2, RBP1, ENSG00000254929, GLB1L2, ARL4C, DEF6, SPOUT1, AL035420.1, ARGLU1, VSIR, ZNF76, FAM168A, MAP4, CT62,
AC051619.7, GCHFR, AGPS, BRD8, PTGR1, SLC67A1, TGFBI, FBF1, BMPR1A, AL627171.1, ENSG00000255508, ZNF81, AC021422.1, C4orf33, ZNF660, CCDC12, AL137009.1, RNF168, EPAS1, CACNA2D4, ENSG00000231392, ZDHHC20, MFSD11, CISD2, TRIM56,
IGF1R, ZNF385D, SNX32, MUTYH, GSTA4, ITCH, JAM3, TUBB3, AKTIP, FOS, POLR1B, CMPK1P2, UNK, MICAL3, ENSG00000169084, NEDD4L, LOC124904072, MBOAT7, ENSG00000273270, CAPRIN2, HCG25, FBXL19, FBH1, KIZ, AL365181.1,
GUK1, ZSCAN5A, PRECSIT, IL17RA, CNOT10, AP002815.1, PRDM6-AS1, ACOT8, KREMEN1, APOBR, CEMP1, DTX3L, COG2, LOC101928994, CALU, TBC1D2, ZNF205, TMEM185B, INHA, ENSG00000235888, STT3A, MRTFB, CLASP1, PBX1-AS1, MSANTD2,
HOMER2, BARHL1, ENSG00000265698, SPRYD4, ZCCHC9, RAI1, ADA2, ENSG00000256672, COASY, NUDT16-DT, KLF13, STXBP4, MIR3936HG, ENSG00000267145, PUS7L, TBC1D2B, HMGN1, LONP2, MALT1, PSAT1, CNGA1, GAK, GIGYF2, LOC105376350, MIR599,
HDAC6, PLPPR3, SEPHS1P6, HYOU1, RIC8A, LINC02985, AL360268.1, ZNF221, PHF7, RAB8B, RNA5SP152, RPGRIP1L, CD4, ZCCHC24, AF213884.3, EIF1B, ENSG00000124224, H3C9P, VIM, PRPF8, PKD2, CMIP, ZNF2, ATP2A2, SFTPA1,
GPR146, MYL5, TLR6, MAN2A1, POC5, CEP120, TAF1A-AS1, STAT4, TNIP1, RNU6-1073P, AC008667.1, ZNF830, ANAPC15, HCCS-DT, ARPC4-TTLL3, RNU7-60P, RIMKLB, CABP1-DT, AC005785.1, AL132712.1, DKC1, PDP2, JMJD6, TRIP4, SMC1A,
STAG3L3, MTG1, ZNF784, MPL, PTEN, SMIM20, SNORA59A, MAP6D1, ENSG00000203395, NUCLEOLIN, D2HGDH, LOC124900323, AC135782.3, ENSG00000280893, MED31, PYROXD2, KLHL9, AC012485.1, FAM184A, ANKUB1, LFNG, USB1, RNF123, BMPER, MAPKBP1,
GATD1-DT, DGKD, ISG15, TMED5, DCAF1, ENSG00000280046, JUN, CEP97, NUP62CL, ENSG00000248117, DDX4, PLAG1, MFSD6, ABR, OSM, ENSG00000182621, DGKG, POFUT4, BRMS1, AC064807.3, DMXL1, ZNF624, VWA5A, STARD4-AS1, KPNA3,
MAP1A, AC005786.2, ENSG00000261084, SMG7-AS1, LBH, DMTN, UPRT, SCN3B, ZNF281, ENSG00000231467, ENSG00000233780, COG8, CMTR2, FBXL2, ENSG00000273025, GPR63, ZKSCAN5, MEIOB, ENSG00000263063, R3HCC1L, AL645941.1, PLOD2, VTRNA1-3, SOX2-OT, ENSG00000283171,
TIMM21, RNF216-IT1, NORAD, ENSG00000264527, TUBB4B, PEX11G, TRDD3, TPK1, KMT2C, MT-TA, GPR85, SLC71A1, HLX, CREB3L1, TTC17, SMIM29, OAS2, RNVU1-15, CYGB, HCP5, ZBBX, MAGEA12, HERC1, ST3GAL5, AL023806.1,
ENSG00000259702, TGM2, LINC02724, COL9A1, TRBV6-1, BIN1, TAS1R1, TRAF4, H2AZ2, MRPS23, ENSG00000243491, CD70, CCDC162P, ENSG00000261067, CHST4, ZNF442, UBR3, AL359921.2, RPL13AP20, BEND6, MT-TH, GALNT11, DOP1B, SERPINE1, TXNDC9,
AEN, ZNF43, TTLL11, LRRC45, LOC100130357, SCYL3, NDUFB6, NMI, LINC00996, RN7SKP15, LINC01116, MEF2D, TCP10L, ENSG00000279799, SH3KBP1, ENSG00000281938, OR7C1, LOC283683, CERKL, DNAJA3, IPCEF1, ENSG00000180389, AC093503.2, CENPE, NUFIP2,
RPSAP40, NFKB2, ZNF674, ELANE, ZNF200, GTSF1, GSPT2, FCMR, ENSG00000235494, BUB1B, PRPSAP1, PDCD6, VDR, EPB41L3, GOLPH3L, SOD2, ESCO1, ITGA7, MIR4521, ACTR10, MIPEP, AC133552.5, MECOM, PECR, ENSG00000223436,
CCL21, LRGUK, SPNS2, AREG, ENSG00000214145, CSHL1, RETSAT, LINC00881, ZNF688, MTMR8, GLG1, AXDND1, DSP, GPT2, FAM111B, APC2, LOC124904890, NFAT5, INKA1, AC245052.1, ENSG00000283618, ENSG00000255400, AL157871.2, BRCC3, ENSG00000269547,
LSM4, AC132872.1, CENPW, CYP51A1-AS1, CRELD2, ARL4A, KDM1A, LINC02971, KCNJ10, ENSG00000228506, ENSG00000253395, CD99, AC116351.2, ROCK1, FLJ33534, SOX9-AS1, LINC02614, LMBRD1, LOC124900382, AL139807.1, MAFTRR, ATP11A, NEK5, CFAP298-TCP10L, LINC03143,
TRIM45, AC058791.1, PHGR1, EHMT2, ENSG00000282827, CYB561D2, ZNF195, KMT5C, AC124067.4, LOC124903667, SLC30A1, PRKD3, RNF139-DT, ZNF829, AL589923.1, LRRC32, RGS16, LRP4, ZC2HC1A, SOAT1, LRRD1, PIGX, Telomerase-vert, POFUT3, ENSG00000275630,
AL359081.1, AKT1, ANKH, RPS10-NUDT3, PDIK1L, ENSG00000261220, FFAR4, LOC124904917, ENSG00000230690, ENSG00000259130, ENSG00000233225, PRMT9, GLTC1, BCL2L1-AS1, LINC02613, ENSG00000262879, MED14, NDRG3, YIPF5, ENSG00000234282, RN7SL145P, ENSG00000255267, PPIA, PKP4, CAMTA2,
ENSG00000235382, SNORD101, H2BC21, ABCF2, ENSG00000249673, EEF1A1P23, FAM133B, SMARCA2, SLC16A10, MIR4449, ENSG00000231544, ATF3, ZDHHC1P1, KRTAP10-9, LINC03046, RPS21, PABIR2, ENSG00000274397, PDE8B, ENSG00000225969, OR5G5P, NCAPD3, SLC16A13, IL10, FGFR1OP2,
ENSG00000283355, ENSG00000225745, ENSG00000223457, ZNF547, TSLIG1, KIAA0319, ENSG00000272162, ARL15, TWSG1, PEX2, AP3M2, ENSG00000263884, SEC22B, CRMP1, ENSG00000255958, RRS1, AC068189.1, ENSG00000248552, SRSF5, LOC105375743, AC084756.1, WDR53, POLL, AVPR1A, DGKH,
ENSG00000258440, SOCS3-DT, ZNF696, RN7SKP168, GPC3, WDTC1, IQUB, ENSG00000260057, HEXD, ENSG00000225513, SMC5, ENSG00000275559, DENND2C, ENSG00000259513, NPAT, TSLIG2, PITPNC1, RYR1, FN3KRP, RNA5SP139, IGFALS, TIPIN, MAP3K2-DT, MOCS2, ZNF365,
TCF7L1, ID3, PIAS4, KPNA6, CHIC2, ETF1, AP005273.1, PPP1R14B, ATXN2, TET1, SLC49A4, AC087623.2, JUND, SLC51B, TTYH3, TTC39B, TNFSF14, INTS10, AC009133.4, PHACTR2P1, ENSG00000223631, AL121672.1, PPBPP2, NIBAN1, SMG1P5,
ENSG00000217825, UTP15, AC098859.2, IL12B, ENSG00000228616, GRINA, HNRNPUL2, PIM2, P4HA3, HM13, SOCS3, CSTF1, LINC01451, CCT4, ENSG00000257275, PFKFB3-AS1, DAGLB, AL136181.1, SFTA2, TXNDC16, EARS2, LDAH, CCDC61, AL035701.1, ECM1,
MAGOHB, LRCH4, KCNIP2, AC007250.1, ENSG00000213866, CLU, NLRP6, GPSM1, STRAP, FMC1, HGH1, NDUFA6-DT, MACC1-OT1, TIMM22, CYP2U1, ATG16L1, FERRY3, ATP6V1G2, PPP1R12C, TPT1, RASGEF1C, CD163L1, CGAS, CBX5, SAP18P3,
IGSF11, FKBP11, DACT3-AS1, SLC9A2, TMEM141, KRR1, ENSG00000111780, ENSG00000236953, AC112721.2, ZNF280B, ELP2, HAUS4, DPP4, MRM2, GLTP, ENSG00000256969, ELOVL5, ZNF28, JADE1, ENSG00000267179, IMMP2L, CUEDC1, LRRC38, ENSG00000218586, TPSG1,
U47924.2, NCK1-DT, SNAP47, WASL, AC245884.10, AP005131.2, PPP3CC, S100P, MYMX, CBLL1, MIRLET7A1, LBX2, SNX19, WASF2, ENSG00000236269, LYZ, RNF113A, CCDC159, PABIR1, HACD3, ENSG00000234494, BBS10, PAF1, PIGF, LINC01960,
MBD4, RPL17P41, IGHV3-13, AC103843.1, GIMAP5, MYB, FLRT3, C1QL4, TRGV9, ING2, AC005381.1, BANF1, GPRIN1, RNU6-218P, TAF4B, ZNF708, CHSY3, LHPP, GUCY2D, LYPLAL1, KDM3A, CNKSR3, GFPT2, MT-CO1, ENSG00000279859,
FARP2, RNU6-842P, ST6GAL1, GNRHR2, METRNL, ENSG00000279368, AKIRIN2, MED17, HDAC4, IFRD1, UBE3B, TCIRG1, ENSG00000256861, COX10, FRS2, THAP9-AS1, USP39, TRIQK, RAB37, GOLGA7B-DT, PTPRU, TMA16, LINC02168, HAR1B, ANK1,
RPN1, FKBP1B, CDCA7L, DNAJC25-GNG10, ENSG00000270344, PTX4, AC019131.1, TRIB1, TRPV3, ANKRA2, ADAMTS6, MIR223HG, ABTB3, ENSG00000275613, XRCC4, LINC00463, C5orf15, PAFAH1B3, MRPL14, LZTFL1, DNMT3A, B3GNT8, ASNS, NDUFB7, PLEKHA8P1,
LOC124909376, C9orf40, TIMM44, SULT6B1, ADM, RPS20P28, LIPE, ENSG00000250929, CELF5, CCNI, INPP5D, EID2B, ARHGEF37, MLXIP, GTF2A1, MALAT1, BRCA1, ALCAM, ENSG00000280220, ENSG00000247844, OSBPL6, AFMID, CHFR, RNU5B-1, FBXO43,
ZNF295-AS1, LIAS, SLC25A14, C11orf86, PRCD, LLGL2, CMC2, AC068987.2, AC005342.2, ENSG00000237879, AF001548.1, SUV39H2, SNRNP27, F2RL1, BCORL1, TDP1, AC090340.1, ENSG00000231931, RALA, CCDC137P1, LSS, SH3RF2, KCNC4-DT, ENSG00000270316, TGM4,
AL136115.1, ANKMY1, ENSG00000223746, ZNF211, KIAA1958, MAML1, DDX50, ENSG00000267282, PLAT, NUP153, NFXL1, KCNQ1OT1, AC067750.1, TBC1D22A, F12, PLA2G1B, ENSG00000100101, DCTPP1, DSPP, C12orf75, ENSG00000230731, CTSC, RBM4B, TRG-AS1, GPER1,
AL591167.1, METTL4, ENSG00000278862, FBRS, SYN3, AC053503.5, PGAP1, LOC100130612, ARSA, OR4K15, CHTF18, CTTN, RRM1, RPL5P14, ENSG00000277269, PROK2, ARHGEF17-AS1, JOSD2, EIF2A, SPATA13, CYRIB, DNPH1, ENSG00000268643, RBM18, ENSG00000271616,
IL32, NAPG, CT70, FANCD2, TRAV14DV4, AC021016.3, PRPS1, ATP5MC1, ARL13B, CCDC40, SERTM2, DBT, SZT2, ZNF583, ABRACL, HSPA9, RRP1B, ENSG00000232874, PPIL2, LINC02541, FOXA1, IGHV7-56, GRN, THAP7, MZF1,
SIGLEC12, AL359878.1, LINC03234, TRAPPC2B, IL6ST-DT, TTC13, ENSG00000228340, KLF5, SLC30A7, LRFN2, HMGB1P7, AL008718.2, ATM, TEPSIN, SENP7, ENSG00000258404, ZNF589, UXT, RPL14, SPTBN1, FNBP1L, TUBA4A, ARHGDIA, RPL7A, JMJD1C,
YBEY, ENSG00000227813, BCO2, CPE, TXNDC5, UBE4A, TMEM192, CAPN10, RAPGEF4, ENSG00000259319, IL10RA, AC100835.1, LOC101929494, URB2, GABPB2, ENSG00000255585, DOCK9, EPN2-AS1, MYCNOS, KLHL36, EBF1, LRRC57, LOC100271832, ARHGEF28P1, RNA5SP208,
TPP1, MICAL1, CLCN7, AL132711.1, RNF157, DPH6, SOFU1, SYNJ2BP, NOCT, ENSG00000243016, COX18, UNC119, SUMF2, RNASEH1-DT, AC012560.1, AC005224.1, RNF31, TSHR, CYLD, KCTD5, BLOC1S1, FADS2, MALRD1-AS1, AP001372.1, MEGF9,
BNIP3P11, TMEM229B, HINT3, ZNF408, E2F6, GTF2IRD2B, NES, TSTD2, AC090971.1, VAMP8, SMC3, GDPD5, RNU6-522P, FMNL1, CCR5, PSTPIP1, EIF3A, AC145285.3, CLCN6, CDH1, METTL16, CTDP1-DT, PIK3CG, NSG2, ZNF512,
FAR2-AS1, SLC4A8-AS1, TERC, ENSG00000236677, AL390835.1, PFDN1, AP003064.1, PMPCB, NEURL1, UBA2, CCDC82, DIPK1B, PLEKHM3, SLC35A3, HMGN2, NEIL1, LINC01956, WHR1, SAP18, MIR3160-1, AC005523.1, ENSG00000237004, AC090826.2, LINC01307, MIR185,
FANCG, ZBED1, AF111169.2, AL359915.1, CAMTA1, SOX10, TMEM86A, CDIP1, YTHDF3, CHD1L, MT2A, ENSG00000258658, LINC01928, MIATNB, FRMD8, AC084018.2, AC080075.1, ZDHHC2, PANK3, OSGIN2, ENSG00000228737, ENSG00000254454, SDK1, ENSG00000268849, KCTD20,
DCAF17, GEN1, SMYD5, TNF, RPL29, FBXO46, GNAO1-DT, MDFIC, PDPK1, CAPN5, SLC25A22, STXBP5, IFNGR2, AC010883.1, MEI1, CRYBG3, AP000944.1, COPZ1, ATF7-NPFF, C11orf68, APOC2, BIN3, CETN3-AS1, AP001160.2, RHBDL3,
ENSG00000227776, RNA5S12, USP30, UBASH3B, NAGK, RN7SL714P, ARL8B, TSPYL5, AC123595.2, SEPTIN7P9, PHAF1, ENSG00000259557, TLCD4-RWDD3, RPL5P16, GET4, OBSCN-AS1, IMMT, CHPF, SLC5A5, RSPH3, TLR1, MGAT2, TOM1, MIR7-2, PICK1,
CECR2, RNU6-1110P, AP001469.3, AL360182.2, NAB2, SCN8A, TERT, MIR4499, MAPKAPK5, TMEM200B, HS3ST3B1, AANAT, MAPK3, ZNF396, AC015849.2, AC128709.1, RALGAPA1, MSI2, EYA2, TMEM11-DT, ENSG00000279069, TBCC, IFI16, DPEP1, ATP5F1B,
DNAJC1, SPAG8, MIR5087, RECQL5, HHIPL2, LINC02160, ZNF252P, MIR4425, LINC00886, PRKAR2A, ENSG00000268061, ZCCHC2, GLS2, GATA2, USP54, PARP11-AS1, BNIP2, TCF24, TLE1, ENSG00000226840, ZNF56P, LINC03023, ENSG00000225779, FZD2, MBOAT1,
C3orf85, E2F2, ZNF610, ENSG00000279396, RPN2, BCKDK, HDGFL3, ENTREP2, SH3BGRL3, CCDC83, RAP2C, SRF, BIRC2, GPATCH2L, MAP9, LOC105370777, ENSG00000156273, ENSG00000244573, GSTM2, CEP170, INTS11, ENSG00000234928, SBF2-AS1, EIF1, ENSG00000272969,
DHDH, NAT10, ENSG00000215154, PYGO2, ZNF324, ARV1, LINC00467, SSBP3, RNU5E-4P, AP000757.2, AC087257.1, C19orf12, KLHL22, MIR584, FXNP2, ENSG00000259132, TBX2, MIR6894, ENSG00000248693, RITA1, PRR7, BFSP2-AS1, ELAVL4, SUGT1P3, NRBF2,
HYI, CEP43, HORMAD2-AS1, ENSG00000255198, KCTD11, RBSN, ZNF224, CYTH3, AC009133.2, KMO, APOBEC3A, HSP90B1, KANSL1, ADCY3, ENSG00000237797, GSTA9P, AC079988.1, RAD18, TMC4, RN7SL525P, CCR10, PRRT3, TRAF7, AL353622.2, ZNF773,
TOGARAM2, DDX51, ZNF66, H3C10, PTPMT1, USP7-AS1, SEMA4G, ENSG00000249755, INAVA, DIS3, ZFPL1, MKX, DUSP5, ARFGEF1-DT, TARBP2, PHOSPHO1, AC080078.1, SLC7A11, TRAJ61, EED, NPHP3, USP36, PTPN23, ENSG00000246898, ENSG00000225194,
MARCHF2, AC007991.2, ENSG00000279879, ENSG00000244301, ACAD10, CTLA4, AC097724.1, NRF1, ZNF587B, ASPH, AC093249.2, H1-9P, TIGD5, RAB14, TACR1, NAT9, DDX10, TMED4, LOC105378242, MTCH2, ARHGAP8, SPIRE1, FARSB, LINC01890, CCNE1,
ABHD16A, DENND6B, ENSG00000167774, GAS2, SRGN, GNG2, FXR1, LINC01730, RPL36AP54, DGAT1, TLL2, PCLAF, METTL1, LINC01262, ATOH8, RNU7-7P, GCSAML, RPL36AP11, TOP1MT, TNIP3, TRAF3IP2-AS1, UBE2Q2P1, APEX1, ENSG00000273674, MYOM2,
FAM241B, LINC00365, PCED1A, TMX1, HM13-IT1, ERMAP, INTS6, SASH1, THEM4, ARHGDIB, ZNF230-DT, HIP1, SULT2B1, HOXB-AS1, RN7SL36P, ENSG00000234699, OR10T2, RNA5SP493, SRSF3, PLVAP, B4GALT1, PPP1R3B, IGLJ5, AC017100.1, ENSG00000225981,
ATXN2-AS, ANKRD65, AL137779.1, TPD52L1, PFDN1P2, ZNF780A, MTND6P4, ANKRD13B, AMBRA1, AHNAK, NSFL1C, AC126696.1, ENSG00000249372, ENSG00000268997, RNU1-2, ENSG00000250600, SLC4A2, NAXD, PACRG, AL359979.1, EPRS1, VAC14, AC090044.1, AC098934.4, AC092422.1,
GTF2F2, PDCD2, TRIM9, NMUR1, BCL7B, MYH9-DT, ENSG00000275372, MYPOP, DAP, DHFR, DEGS2, SNRPD1, AC016738.1, AC114956.3, RASGRP1, CHEK1, OXSM, ENSG00000266929, STK32C, ENSG00000253111, CR1, LOC105373175, SPCS1, RASSF8, CMTM4,
SLAIN1, H1-1, RTN4RL2, OTULIN-DT, RHOB, ANTXR2, TIMM23B, PACRGL, ENSG00000272269, TNFSF11, CYP17A1-AS1, DPP9, PLEKHG7, USP21, ZNF792, KIF7, FHIP2B, HSPG2, MC4R, ENSG00000264187, SLC35H1, RGS9, DAGLA, POLR2J4, PATZ1,
RNU12, ST3GAL4, PRDX4, TMEM37, ZC3H8, LINC01770, LOC101927588, SNHG5, RNU6-268P, TRAP1, NRG2, AMACR, CD44-DT, ENSG00000250906, CEP295, RASA2, ENSG00000236008, AC105105.1, TOP1, AC004771.4, CISD1, AC079336.1, ERLN, HERPUD1, PPP1R9B,
BCAT2, SHOX2, ENSG00000226912, FASTKD3, CD27, GMIP, ENSG00000234509, AC009961.1, EMC6, MIR100HG, SERTAD4, ERO1B, TXNIP, OMA1, SNORD17, RHPN1-AS1, HMOX2, PPP1R15A, ARHGAP25, TRBV5-1, TUBE1, SLC11A1, ENSG00000229766, PFN2, RNF122,
THAP11, SNORD45C, RNU6-1237P, LILRA2, ENSG00000265451, DLG2, DNAAF8, TRIM46, FIP1L1, SPRED3, TMEM214, TFR2, RFC3, ZFP14, BCDIN3D, TLE1-DT, LOC124900316, ZNF814, IGHV4-30-2, KIF15, ENSG00000262728, SNRPN, ASB2, CFTR, FLNA,
NPPC, LAMB2, MIR5093, CDS2, TIMELESS, AL163953.1, IL5, EPX, AC016722.3, RIN1, RNF8, ZNF736, NOL4L, SNHG17, SLC9D1, AC025754.1, STX17, OSBP2, SARM1, SLC29A3, SLC7A2, HDAC8, CTDSPL, ENSG00000280575, ENSG00000272277,
MICOS10, RNF166, NFASC, ARPP19, HLA-E, ELFN1-AS1, RPL5, ENSG00000228265, IQCH-AS1, ENSG00000237436, ZNF100, LGI4, TARS3, ENSG00000267278, ENSG00000255513, ZNF749, FRG1HP, FAM193A, TERF1, SCG2, EEF1AKMT1, ZNF594-DT, METTL13, ZNF26, B4GALT3,
CAPN3, RN7SL555P, PEX39, KIAA2013, CSK, ENSG00000232249, ORMDL1, NDUFV1-DT, RN7SL668P, DIDO1, DNAJB8, ENSG00000240708, CAPN8, MAGEH1, MAP3K14, DEAF1, TFG, GPR176, OTULINL, ENSG00000260806, HSD17B14, TM9SF3, ANO9, COQ9, LRFN3,
ENSG00000280161, ENSG00000282885, AF106564.1, ENSG00000253691, CSNK1G1, SNX3, ZNF34, ENSG00000120709, SRP72P2, ANKRD13C, ENSG00000213028, SMIM10, STK38L, PHACTR1, POMK, OSCAR, VILL, DNAH8, MRPS6, TAF13, NRP2, RADX, LOC101926964, ENSG00000228782, NASP,
LOC105371734, ETFRF1, NDUFC2-KCTD14, TSC22D3, HNRNPAB, GNGT2, SNORA8, ENSG00000266673, SLC30A3, GNA15-DT, PIK3CA-DT, AC243585.2, SCAMP3, SLC28A2-AS1, LCMT1, AC026726.1, DDX47, VWA8-AS1, PLOD3, TTI2, MCM8-AS1, CRLS1, TIAM1, HEXIM2-AS2, RPL10AP4,
DRG2, SUPT20H, AC007029.1, AC104794.2, ZNF37A, HDDC3, SMARCA5, AC087289.5, IGLV3-21, CLCN2, PLAAT2, ENTPD4, PCNX4, SNX11, MICOS13, ECHDC3, BNIP3, CEP76, RANBP9, IGSF9, UBE2A, NQO1-DT, ERICH6B, COL4A3, ROM1,
SHMT1, AC027243.2, ITPR2, CXXC1, PSMB7, WASHC2FP, TCF19, AL121820.2, TRMT6, PGLS-DT, H3C7, ENSG00000205361, GLS, RNVU1-3, PODXL2, AC021678.2, FGF5, ENSG00000279035, GPR37, ENSG00000239899, POR, TPD52L2, EXOC2, ANKDD1A, DDX11,
CUTA, TIMM8B, CRBN, SNCA, STX12, DCAF6, LINC00654, LOC105379030, FAM171B, C21orf58, CERCAM, ARMC2, ENSG00000249881, TRIM61, LOC124904154, WIPF2, ZNF554, AMN, SORD2P, LINC02757, ENSG00000259251, ZSCAN26, ENSG00000261717, ENSG00000230555, PRORP,
FHOD1, KCNN4, MPZ, LOC646548, RFC2, DGKA, BMP2K, ZNF321P, TG, NUP50-DT, SDC2, GET1, SPATS2L, AC007220.1, ZNF461, NUDT19, AL449423.1, ENSG00000253379, GPD2, AL121892.1, RPS27L, CA8, NSMCE3, ZNF615, SNX5,
SCMH1, ADGB-DT, TMEM160, YAE1, TTYH1, RFX1, RWDD1, LOC105375878, FOXN3-AS1, ENSG00000259347, H3C8, CYP1A1, CARM1, PDCD6IPP2, CD59, FNDC3B, FAM66C, YTHDF1, SOX2, NDUFB9, TTLL3, LGI3, KLHL42, TMEM14B, H2BC17,
ZNF436, ERCC8, PDRG1, SLC2A5, CDYL, ENSG00000253294, GDF1, AC007448.3, STOX1, GLYATL1, ZNF580, MYO5B, ENSG00000263682, GMEB1, RBM6, SYNRG, AGPAT1, RNFT1, EPC1, ENSG00000265798, ZKSCAN8, TNK2, IL15, SPTLC2, AL691403.2,
AC019254.1, AC064805.1, LINC00051, LINC00877, RDM1, ENSG00000255530, LINC02475, SSX2IP, TBC1D15, ALAD, MYO5A, ETV1, ENSG00000201533, AC005740.4, KDM1B, ST18, ENSG00000260641, KATNA1, ZNF764, AC005288.1, PRPF38B, ZBTB33, RHCE, UBE2Q2, TANC1,
AC005912.2, TANGO2, SUCLG1, EIF1AX, RHEBL1, ZNF22-AS1, CD80, ANKHD1-EIF4EBP3, DNAJC6, ACSL6-AS1, HSP90AB3P, ENSG00000276530, UGGT1, ZNF581, MROH8, IL2RG, ENSG00000229365, PKNOX2-DT, HRH3, BCL9L, ENSG00000280607, CPLANE1, ENSG00000266981, OSGEPL1-AS1, DAD1,
RAMAC, LOC105372558, MOSPD2, SYMPK, APPBP2, SART3, ATP2B1-AS1, PPP2R5B, CTSV, CEP131, ENSG00000239969, DIAPH2, MBIP, ENSG00000249887, CNPY1, SEC61A1, GCC2, CTTNBP2, TXNRD1, PDLIM2, ZNF622, RNVU1-22, LOC105374971, AC092431.1, LINC01985,
MIR885, PRKAA2, SAMD8, FZD10-AS1, ENSG00000268163, MTRFR, TBC1D5, AP000769.2, YPEL5, PFDN6, CUL1, IL6R, NRIP3-DT, RNA5SP283, ENSG00000260714, FGF11, MAGI3, ADAMTS9, ENSG00000276609, GHRHR, MRTFA, TRMO, CBLL1-AS1, RNVU1-28, AC120024.1,
FADS6, ENSG00000240063, CYRIA, BCL6B, NAA50, MTRF1, CLEC11A, ENSG00000261130, NPM1, ANKRD54, ENSG00000268267, LRRC8B, INPP5F, ENSG00000231154, OLA1, LOC101928796, PLEKHA2, TNFRSF25, CCPG1, ENSG00000213707, EXTL3-AS1, EPN2, BABAM1, ZIC2, INTS15,
SETD5, PGM2L1, ZC3H3, FAM114A2, DENND1C, TPST1, CPT2, SMIM2-AS1, CLDN14-AS1, GPR39, AP2A2, ENSG00000260614, GHET1, PHF11, SEPTIN7-DT, LARP4B, AC139493.2, ENSG00000283590, MMP25, KCNJ2-AS1, ZNF93, TCTN3, CSF3R, ASF1A, CLEC2B
